Organism: Sus scrofa
Source: Gene Ontology annotations
Aspect: molecular function
Evidence codes: IBA biological aspect of ancestor; IEA electronic annotation; ISS sequence or structural similarity

Genes annotated directly (6):
- SLC6A3 (solute carrier family 6 member 3): enables, IEA
- SLC29A4 (solute carrier family 29 member 4): enables, IBA; IEA
- SLC22A2 (solute carrier family 22 member 2): enables, IEA; ISS
- SLC22A1 (solute carrier family 22 member 1): enables, IEA; ISS
- SLC22A3 (solute carrier family 22 member 3): enables, IEA
- SLC6A2 (solute carrier family 6 member 2): enables, IEA

Further genes annotated to more specific terms (5):
- SLC18A1 (solute carrier family 18 member A1)
- SLC18A2 (solute carrier family 18 member A2)
- SLC6A4 (solute carrier family 6 member 4)
- SLC18B1 (solute carrier family 18 member B1)
- SLC18A3 (solute carrier family 18 member A3)

GO term: monoamine transmembrane transporter activity
Enables the transfer of monoamines, organic compounds that contain one amino group that is connected to an aromatic ring by an ethylene group (-CH2-CH2-), from one side of a membrane to the other.
Identifier: GO:0008504
Parent terms: is a active transmembrane transporter activity
Child terms with annotated genes: dopamine:sodium symporter activity (2); norepinephrine:sodium symporter activity (1); serotonin:sodium:chloride symporter activity (3); monoamine:proton antiporter activity (4)
